# ligase activity

Organism: Canis lupus familiaris
Source: Gene Ontology annotations
Aspect: molecular function
Evidence codes: IEA electronic annotation

Catalysis of the joining of two molecules, or two groups within a single molecule, using the energy from the hydrolysis of ATP, a similar triphosphate, or a pH gradient.

Genes annotated directly: enables, IEA (73):
ACACA UBE2S DARS2 UBE2G2 UBE2U UBE2D2 LOC100856010 LOC476784 LOC607889 TTLL6 UBE2G1 UBE2E2 TTLL10 A0A8I3P206 TTLL7 TTL A0A8I3PFH5 UBE2W UBE2R2 UBE2H UBE2J1 TTLL4 UBE2J2 UBE2C A0A8I3NFM1
A0A8I3NSW8 LOC119881515 UBE2D3 TTLL1 UBE2QL1 UBE2A LOC119877539 ITCH UBE2O UBE2T LIG4 A0A8I3N4L9 A0A8I3PBI6 UBE2B UBE2K A0A8I3Q523 TTLL9 GSS TTLL2 UBE2L3 ACACB A0A8I3P098 LOC119863875 CDC34 LOC111094434
TTLL8 LOC102155658 UBE2Q1 A0A8I3Q0R5 UBE2Z UBE2F PCCB GATB UBE2L6 A0A8I3PP13 UBE2D1 A0A8I3PGB2 TTLL5 LOC479047 TTLL12 MCCC2 UBE2E3 TTLL11 UBE2E1 LOC607817 UBE2M LOC609637 TTLL3

Further genes annotated to more specific terms (177):
EPRS1, ACSF2, VARS2, CTPS2, ATG7, FARSA, A0A8I3PSZ3, ATP5F1D, SARS2, LOC102151856, MTHFS, ATP5F1B, A0A8I3P208, ACSL1, FPGS, ACSM5, A0A8I3RZC5, A0A8I3N318, LOC482600, PAICS, SLC27A1, E2RHH8, A0A8I3NUP2, SUCLG1, SLC27A4,
CTPS1, A0A8I3P7K9, NARS1, RIMKLB, GCLM, LOC608048, LOC119869240, LIG3, LOC100683222, A0A8I3RXW2, SUCLG2, RARS1, A0A8I3S4V2, A0A8I3NTN5, ACSS3, A0A8I3PM93, SLC27A6, ACSM3, LOC102154486, ATP5F1C, YARS2, TARS2, UBA3, RLIG1, GMPS,
A0A8I3NYX1, UBA7, ATP5PO, HLCS, A0A8I3RUV0, WARS2, ATP8, A0A8I3Q698, SUCLA2, ATP5ME, RARS2, LOC479821, TARS3, FARS2, RIMKLA, A0A8I3PUD1, GART, AARS1, ACSF3, NARS2, KARS1, RTCB, SLC27A5, CPS1, ACSBG1,
UBA5, MARS2, LRRC47, QRSL1, AARS2, A0A8I3RYY3, PFAS, RTCA, UBA1, EARS2, A0A8I3N5P6, GARS1, ADSS2, LOC119872230, ATP5F1A, PC, ACSL6, A0A8I3N496, HARS2, ASS1, LOC119869267, PPCS, MTHFD1, LOC102151342, IARS1,
PCCA, HARS1, YARS1, TSLIG1, TARS1, LOC100855425, NAPRT, TPGS1, SARS1, UBA6, DALRD3, LOC119867101, MCCC1, ATP5F1E, ACSBG3, A0A8I3QA49, SLC27A2, A0A8I3Q3L5, CARS1, ADSS1, UBA2, ACSBG2, A0A8I3MB71, CAD, A0A8I3PC93,
ACSL3, A0A8I3RZY9, A0A8I3S1H3, LARS2, A0A8I3Q3V2, ACSL5, MTHFD1L, WARS1, A0A8I3PXG0, ACSS2, GATC, MARS1, LOC119866701, DARS1, MOCS3, LOC119868744, A0A8I3NMI0, ATP5MG, ASNS, ATP6, QARS1, A0A8I3PFP3, PARS2, A0A8I3NZZ6, A0A8I3MKT0,
A0A8I3RZX0, NAE1, ACSL4, LOC119881735, SAE1, A0A8I3PYV1, LOC119868770, ACSS1, DPH6, SLC27A3, CARS2, VARS1, LARS1, IARS2, CARNS1, A0A8I3Q3T4, GLUL, GCLC, LOC479822, A0A8I3N0R2, A0A8I3MA15, A0A8I3RTP7, A0A8I3NA09, GHDC, LIG1,
LOC480510, NADSYN1

Identifier: GO:0016874
Synonyms: synthetase activity
Parent terms: is a catalytic activity
Child terms with annotated genes: ligase activity, forming carbon-oxygen bonds (45); ligase activity, forming carbon-sulfur bonds (39); ligase activity, forming carbon-nitrogen bonds (52); ligase activity, forming carbon-carbon bonds (7); ligase activity, forming phosphoric ester bonds (8); proton-transporting ATP synthase activity, rotational mechanism (53)
